Organism: Homo sapiens
Source: Harmonizome dataset GeneSigDB Published Gene Signatures
Set type: PubMedID
Association: gene-PubMedID associations by PubMedID of publication reporting gene signature
Measurement: association by data aggregation

Genes (105):
LCN2, B4GALT4, LIN28A, FZD5, NANOG, PIGR, CLIC6, LRRC17, AGR2, COL4A6, CLDN6, TMT1A, PLXNA2, COL14A1, DPPA4, PTPN13, RAB17, MBD2, EGR1, ZFP36, EMP1, MDK, CDC20, CDH2, TTN,
POU5F1P3, EHF, EPS8, CCNB1, DLGAP5, FLRT3, AURKA, NRG1, SMARCA2, JUN, NEK2, EHHADH, UPP1, CEP70, POU5F1B, CGB7, SOX17, DCN, FRAS1, MFAP4, PCDH10, SRGN, TRIM22, OTX2, AGER,
HMGA2, VANGL1, FOXA2, HERC5, SEPTIN6, CENPA, CTSV, MRS2, C5, PLAT, CEBPD, C1S, NMI, DNMT3B, TFPI, HSD3B1, CYP26A1, CKS2, HACD1, CCKBR, BMP2, SLC5A9, ELN, TM4SF1, HAS2,
TERF1, COCH, ROR2, ERBB4, LHB, ZWINT, SLC2A3, PCDH7, HIC2, APOA2, APOA1, LEP, EOMES, MCM5, LRRN1, PDZK1, CGA, C1R, LUM, TSPAN8, SALL1, P3H2, MGP, SSPN, MYCN,
CST4, CST1, MICB, FEN1, CHST13

Gene list: 15870693-SuppTable1
Study: PMID:15870693
Link: http://genesigdb.org/genesigdb/signaturedetail.jsp?signatureId=15870693-SuppTable1
